# hematopoietic stem cell migration to bone marrow

Organism: Sus scrofa
Source: Gene Ontology annotations
Aspect: biological process
Evidence codes: IEA electronic annotation

The orderly movement of a hematopoietic stem cell into the bone marrow, and its subsequent positioning within defined functional compartments in that microenvironment. A hematopoietic stem cell is a cell from which all cells of the lymphoid and myeloid lineages develop, including blood cells and cells of the immune system.

Genes annotated directly (3):
- GAS6 (growth arrest specific 6): involved in, IEA
- JAM2 (junctional adhesion molecule 2): involved in, IEA
- JAM3 (junctional adhesion molecule 3): involved in, IEA

Identifier: GO:0097241
Synonyms: hemopoietic stem cell migration to bone marrow
Parent terms: is a hematopoietic stem cell migration
